Organism: Mus musculus
Source: Gene Ontology annotations
Aspect: biological process
Evidence codes: IMP mutant phenotype

Genes annotated directly (1):
- Plec (plectin): involved in, IMP (part of respiratory electron transport chain; occurs in myofibril) PMID:26019234

GO term: regulation of ATP citrate synthase activity
Any process that modulates the frequency, rate or extent of ATP citrate synthase activity.
Identifier: GO:2000983
Synonyms: regulation of acetyl-CoA:oxaloacetate acetyltransferase (isomerizing; ADP- phosphorylating) activity; regulation of acetyl-CoA:oxaloacetate acetyltransferase (isomerizing; ADP-phosphorylating); regulation of adenosine triphosphate citrate lyase activity; regulation of ATP citrate (pro-S)-lyase activity; regulation of ATP-citrate (pro-S)-lyase activity; regulation of ATP-citrate (pro-S-)-lyase activity
Parent terms: is a regulation of transferase activity
